# negative regulation of timing of anagen

Organism: Rattus norvegicus
Source: Gene Ontology annotations
Aspect: biological process
Evidence codes: IEA electronic annotation; ISO sequence orthology

Any process that stops, prevents, or reduces the frequency, rate or extent of timing of anagen, the growth phase of the hair cycle.

Genes annotated directly (1):
- Fermt1 (FERM domain containing kindlin 1): involved in, IEA; ISO

Identifier: GO:0051886
Parent terms: is a negative regulation of hair follicle maturation; is a regulation of timing of anagen
Regulates: negatively regulates anagen
